Organism: Homo sapiens
Source: Enrichr library PFOCR Pathways 2023
Set type: genes read from a pathway figure of a published paper
Resource: https://pfocr.wikipathways.org/

Genes (9):
- CXCL2 (C-X-C motif chemokine ligand 2)
- CCL2 (C-C motif chemokine ligand 2)
- CCL12
- IL33 (interleukin 33)
- IL4 (interleukin 4)
- TNF (tumor necrosis factor)
- CXCL1 (C-X-C motif chemokine ligand 1)
- CCL5 (C-C motif chemokine ligand 5)
- CCL4 (C-C motif chemokine ligand 4)

Gene list: PMC5609576 F1
Study: PMC5609576
